# regulation of synaptic vesicle clustering (GO:2000807)

Organism: Homo sapiens
Source: miEAA, GO Annotations indirect mature

microRNAs (35):
hsa-miR-1207-5p, hsa-miR-1247-3p, hsa-miR-129-5p, hsa-miR-1538, hsa-miR-1827, hsa-miR-26b-5p, hsa-miR-3141, hsa-miR-3184-5p, hsa-miR-339-5p, hsa-miR-3960, hsa-miR-423-5p, hsa-miR-4285, hsa-miR-4433b-5p, hsa-miR-4467, hsa-miR-4508, hsa-miR-4632-3p, hsa-miR-4745-3p, hsa-miR-4763-3p, hsa-miR-4767, hsa-miR-4779, hsa-miR-486-3p, hsa-miR-5090, hsa-miR-6077, hsa-miR-6132, hsa-miR-6721-5p,
hsa-miR-6727-5p, hsa-miR-6753-5p, hsa-miR-6775-5p, hsa-miR-6789-3p, hsa-miR-6825-5p, hsa-miR-6832-3p, hsa-miR-6836-5p, hsa-miR-7106-5p, hsa-miR-765, hsa-miR-8072
